# PTTG1

Organism: Homo sapiens
Source: miEAA, miRTarBase mature

microRNAs (8):
hsa-let-7b-5p hsa-miR-146a-3p hsa-miR-17-5p hsa-miR-186-5p hsa-miR-26a-5p hsa-miR-320a-3p hsa-miR-423-5p hsa-miR-655-3p
